GOBP_PYRAMIDAL_NEURON_DIFFERENTIATION
Mus musculus, MSigDB 2026.2.Mm, GO biological process

pyramidal neuron differentiation

Exact source: GO:0021859

Members (21):
Adat2, Adat3, Atg7, Atp7a, Dclk2, Dcx, Disc1, Fgfr2, Foxg1, Gba1, Kcnq2, Lypd6, Ogdh, Plxna3, Scyl2, Slc4a10, Tuba1a, Ulk4, Unc5d, Uqcrq, Zmiz1
